Relations of Homo sapiens SIVA1 in curated interaction databases, through Pathway Commons

SIVA1 interacts with ABL2 (BioGRID/HPRD) [PMID 11278261]; APEX1 (BioGRID) [PMID 28986522]; APP (BioGRID) [PMID 21832049]; AQP1 (IntAct/BioGRID) [PMID 32296183]; BCL2 (IntAct/BioGRID) [PMID 14739602]; BCL2L1 (IntAct/BioGRID/HPRD) [PMID 12011449, 14739602]; BEX3 (BioGRID) [PMID 21988832]; C2orf68 (IntAct/BioGRID) [PMID 32296183]; CAMK2G (BioGRID) [PMID 21768358]; CATSPER1 (IntAct/BioGRID) [PMID 32296183]; CD27 (IntAct/BioGRID/HPRD) [PMID 9177220, 16683188]; CD4 (BioGRID) [PMID 17653867]; CDKN2A (BioGRID) [PMID 23462994]; CREB5 (IntAct/BioGRID) [PMID 32296183]; DDX39A (BioGRID) [PMID 32393512]; EGLN3 (BioGRID) [PMID 26972000]; FAIM (BioGRID) [PMID 32015347]; FOXP3 (BioGRID) [PMID 21955384]; HMGCS1 (BioGRID) [PMID 19953087]; HOXA1 (IntAct/BioGRID) [PMID 32296183]; ING3 (IntAct/BioGRID) [PMID 32296183]; KRTAP26-1 (IntAct/BioGRID) [PMID 32296183]; LPAR2 (BioGRID) [PMID 19293149]; MAP3K7 (BioGRID) [PMID 19584092]; MDM2 (BioGRID) [PMID 19590512, 22343716].
SIVA1 interacts with MEFV (BioGRID) [PMID 18330885]; MYZAP (IntAct/HPRD) [PMID 16169070]; NEDD4 (BioGRID) [PMID 19953087]; NEDD4L (BioGRID) [PMID 19953087]; NTAQ1 (IntAct/BioGRID) [PMID 32296183]; PCNA (IntAct/BioGRID) [PMID 21988832, 24958773, 26496610]; PM20D2 (IntAct/BioGRID) [PMID 32296183]; POLR2M (IntAct/HPRD) [PMID 16169070]; PXMP2 (IntAct/BioGRID) [PMID 16683188]; RAD18 (BioGRID) [PMID 24958773]; RHOU (BioGRID) [PMID 26598620]; RIGI (BioGRID) [PMID 32513696]; S1PR4 (BioGRID) [PMID 19293149]; SSBP3 (BioGRID) [PMID 30363057]; STMN1 (BioGRID) [PMID 21768358, 26497317]; TBXA2R (BioGRID) [PMID 22343716]; TCAP (BioGRID) [PMID 18849585]; TFAP2D (IntAct/BioGRID) [PMID 32296183]; TNFRSF18 (BioGRID) [PMID 26497317]; TNFRSF4 (HPRD) [PMID 12478477]; TP53 (BioGRID) [PMID 19590512, 25431847]; TRAF2 (BioGRID) [PMID 22343716]; TXNIP (BioGRID) [PMID 31669268]; TYK2 (BioGRID) [PMID 20727854]; UBE2D1 (BioGRID) [PMID 23462994].
SIVA1 interacts with XIAP (BioGRID) [PMID 19584092, 22343716, 32015347]; ZNF446 (IntAct/BioGRID) [PMID 32296183].
SIVA1 is in a complex with LPAR2 (CORUM) [PMID 17965021, 19293149]; MAP3K7 (CORUM) [PMID 19584092]; S1PR4 (CORUM) [PMID 19293149]; XIAP (CORUM) [PMID 19584092].